CSTF3 (cleavage stimulation factor subunit 3)
Homo sapiens, ChIP-Atlas target genes

Method: ChIP-seq peaks within 1 kb of the transcription start site, averaged over public experiments; at most 1,000 genes are listed

Genes ranked by mean peak score (1000):
ZC3H10, FLOT1, AMDHD2, MTRNR2L8, FAM131A, SLC38A2, MTRNR2L2, CD68, DYRK1B, POLG2, PRRT2, RPS29, C18orf32, HNRNPF, SLC39A13, B3GALT4, POLR2J3, MAZ, GSTA4, C19orf53, DNAJC21, RAD23A, SCRIB, HMCES, EDC4,
NDUFS3, KBTBD4, H3C15, H3C14, H2AC19, H2AC18, NELFB, H1-2, KRABD2, PRSS27, NIFK, IBA57, GTF2IRD2B, ICE1, GBA1, DAPK3, AKAP8, SECISBP2, NME1-NME2, NME1, JMJD8, EIF2S3, GTF2H4, NOLC1, LRRC37A3,
GCN1, BIRC3, DNAJB14, NADK2, SLC35E2B, THOC6, HCFC1R1, TTC33, ZNF335, SEC16A, RGPD2, RGPD1, C9orf163, NME2, SIRT7, OSMR, SNAPC5, NOXA1, STXBP3, ABTB1, VEZF1, TBK1, PEX39, ZNF34, GPKOW,
UCKL1, MTCH2, RPL37, RTEL1, KAT6A, RHOT2, NAGK, TSNAX, ASXL1, POLG, DPH7, NUF2, E2F3, DRAP1, C11orf68, S100A13, CHTOP, USP11, COX20, GRAMD2A, PAFAH2, H4C12, RIMOC1, RBBP5, NR4A1,
NRAS, ATF3, SRD5A1, MRPL24, PDCD6, RALY, TBC1D13, HEXA, ATXN7L2, MMP24OS, MMP24-AS1-EDEM2, PAIP1, INPP5E, SSNA1, ANAPC2, ATP5MC2, QSOX2, BRIX1, POLA1, H4C15, H4C14, PLD6, DNAJC9, PMF1-BGLAP, PMF1,
POFUT4, HDAC6, RBM4, TMEM141, EPN1, TSC1, KMT2A, GFI1B, ANKH, GUK1, NDST2, MTF2, CELF1, FEM1A, DNAJB12, CLTC, SLC36A4, WDR70, WNT1, DAP, NAT10, MFN2, PHF20, CLPB, POLR3F,
DZANK1, TMEM87B, RWDD1, LARP1, TPR, ODR4, SH2D3C, INTS4, KAT5, FNTB, MARK1, PDXDC1, SACK1E, GSPT1, DCAF1, WDR13, UBE2Q1, C1orf159, NTAQ1, AXIN1, NDUFS7, FBXO4, CNTRL, C5, TLCD1,
PRRC2A, PRKAA1, PRDX4, HNRNPU, PHKA2, DECR2, ATP6V0C, ZNF384, MARCHF6, LOC114841035, FKBP2, POLE4, CDK5RAP2, TMEM52, PNMA1, FAM168A, CD99, STAT6, PCIF1, CCDC138, ANTKMT, ZER1, VPS28, CCT5, ATPSCKMT,
AMACR, SLC27A4, CCDC97, CA5B, CRTC2, ATP5F1E, THEM4, ING3, ADK, SDE2, RAP1A, AHCTF1, SCAMP3, PPP2R3A, CLASRP, H4C3, SRI, JPT2, COQ7, AP3S2, USP42, GET4, QTMAN, TRIP13, DCLRE1B,
BRD9, AP4B1, TRIP4, CACTIN, H3-3A, BAZ2A, UBE3C, RIT1, PARP2, PYGO2, MAPK8IP3, LOC101928120, SMG5, PSMC3, UBAC1, PURB, SUMF2, SNAP47, LTA4H, TM2D3, ZSCAN22, MTMR12, SPSB3, CIPC, ZNF76,
ARFGAP2, ZNF891, ZNF10, SUB1, MAPK8, ADPRS, GPN2, FBXW2, CALM1, ZNF408, ARHGAP1, TRIM44, TMEM41A, NPM3, ZMPSTE24, CHMP4B, MYO9B, HAUS8, ZBTB35, USP21, SPOP, RPAP3, MAPRE1, GID4, ATPAF2,
PABPC4, DNAJC13, TRIB1, UQCC4, SURF6, HMGB1, ARAF, WARS2, PALS1, PPP5D1P, CALM3, CLK2, ZBTB45, JRK, SLC25A10, PABPC1, PSMG1, POFUT1, PLAGL2, USP2, NVL, STX16, MBTPS2, KPTN, TATDN3,
SSBP1, NSL1, NR1H3, MRPL44, ACP2, PHF8, EEPD1, TEDC2, ROGDI, RALGDS, CUL7, CHEK1, CXorf58, EEF2KMT, XPC, TOR1B, POC1A, NARF, LSM3, SENP1, PFKM, ANKRD40, GPBP1, RAB5A, EFHB,
CSDE1, ZNF341, NOP16, HIGD2A, IFT38, DIDO1, WDR43, PREX1, PIP4K2B, NAP1L4, IFRD2, CHMP2A, YRDC, TRIM37, TEAD1, GOSR2, C1orf122, TMEM248, ZNF202, PRRG2, NOSIP, FAM133B, CTNNAL1, REXO4, ASB6,
CISD3, CD82, TSKU, SMC1A, RIBC1, MADD, L3MBTL1, PRRC2B, MAN2C1, C12orf57, TARBP1, MYG1, WDR74, TMEM267, STAU1, DDX5, JRKL, CCDC82, TRMO, MOV10, SPAG4, TSC2, SKP2, NTHL1, LMBRD2,
TSN, PINX1, SRRT, RGPD8, RGPD5, BICD2, NR1D2, NKIRAS1, RELA, GOLGA1, RAB22A, PTGER4, KLHL12, XXYLT1, VWA7, SDHAF2, MCOLN1, CPSF7, NEDD4, LRRC58, CPLANE1, DGKZ, DAZAP2, VDAC2, RCE1,
DUS3L, SMG7, H2AZ2, GRIPAP1, ZNF839, DNAJB2, BRD3OS, USP32, ITGB3BP, EFCAB7, IMPDH2, TENT4A, RNF220, PSMD3, CPPED1, COMMD1, CCT4, SMCO4, MTRNR2L9, CCDC22, ZNF558, SH3GLB2, PELI3, DSTYK, C2orf42,
WDR36, TMEM18, NEK6, YAP1, TNKS, LIN7C, ZNF84, PHF1, CCDC85B, ARHGEF11, PDHX, APIP, TTC9C, TRIM65, PRDM11, HNRNPUL2, HNRNPL, SSRP1, MDM4, PAIP2, OTULIN, CCDC34, EDF1, CLPTM1L, POR,
NAGPA, HES1, ZNF140, PACS1, KLF4, GCLM, ARHGEF1, ALG1, ZNF461, BAG2, RHBDL1, PRKCZ, WDR82, KLHL11, CDC42, SCAND1, PPP1CA, BLOC1S2, NCOA5, MRPL48, MAD1L1, ISCA1, BCL7B, RABGAP1, NTAN1,
GCFC2, TNFAIP8, SKIL, CIZ1, ST3GAL2, CAPRIN2, ZNF41, USPL1, DDB2, ADO, DPP9, CCAR2, UFSP1, SLC35F5, NCBP3, CBL, CAMTA1, PAK1IP1, C6orf52, ALG10B, EIF4A1, TMEM201, SLC35E1, SLC35A3, RETREG1,
DCPS, WASHC2C, UBQLN1, TOR2A, APEH, AHCYL1, SF3B6, FAM228B, TRAPPC3, MAP3K2, CBFA2T2, KIF22, NRBP2, MSH4, H2BC21, DRC8, ALG10, HDAC7, FUT4, FAM156B, FAM156A, SUGCT, MPLKIP, ANKRD36, TARS3,
RPS15A, CERS5, SOWAHC, SEPTIN10, NUP133, KIF27, TSFM, PRMT3, KIF21A, DDX59, DCXR, TADA1, SRCAP, LOC730183, DHRS11, SREK1, RBL1, PPP6R1, NTMT1, GINS3, COX18, ARHGEF5, TAB1, SRPRA, SP2,
SNX19, SF3B2, SAR1A, CCDC174, SLC7A6, NOTCH2NLA, EIF1AD, BANF1, TAF4, MRPS14, TBC1D25, RC3H2, EIF1, UBA52, SEPTIN2, KMT2D, HDLBP, ATG16L2, ZNF576, ZNF529, RBM34, IRGQ, GPAM, FAM149B1, ECD,
SSX2IP, SLC24A1, INTS14, CCT2, B3GAT3, TCF25, SMARCD2, OTULINL, KPNA4, CCDC90B, TEX261, RAPGEF3, BCAR3, WASHC2A, LOC102724594, U2AF1, PLK3, ELK1, DESI2, RPP40, RABL2A, TSPAN10, NPLOC4, KRT80, GFER,
COPZ1, ZNF513, TEX22, GPX1, CDC73, RNF19A, PHF19, BIRC6, ARHGAP12, THG1L, CCDC59, ZNF318, ZFAND1, DOLPP1, CTNNBIP1, ANKRD36C, SYCE2, SRRM2, LDLRAD3, ZNF239, SMG1, HLCS, SLX9, SUV39H1, RBM3,
MTRR, FASTKD3, ECI1, PGM2L1, FCHSD2, AXL, ZC3H6, YY1AP1, TCEA2, PIP5KL1, NECAB3, NBPF1, KNTC1, DAP3, PHAX, HIF1AN, DDX23, CASC3, RICTOR, PPP2R5B, PLEKHO2, NDUFB10, CCDC24, BBLN, AURKAIP1,
ARFGEF2, TFPT, SURF2, SURF1, ROPN1L, PRPF31, PPIA, GPS2, BLM, SURF4, MXI1, METTL26, LAMP1, EBAG9, FRA10AC1, TIMM13, TXLNA, SH3GL1, DDX49, COPE, BOD1, SAR1B, HSPA9, CCDC9, XRRA1,
SPCS2, MTR, SIRAL2, DTWD2, ZC2HC1C, UNKL, TRMT61A, PYCR2, MRPL40, HIRA, ACYP1, SPPL2A, SLC9A8, SLC35H1, SHLD2, RILP, GLUD1, EED, TP53BP2, CNOT8, RBM8A, MEF2A, KRAS, ETS1, DYNC1LI2,
ZNF622, SMARCB1, PEMT, OMA1, DAB1, TAF1D, SERP1, EIF2A, BKGD, ROMO1, POLR2E, NFS1, HMBS, PCBP2, EFTUD2, DNAAF19, B4GAT1, MRPS5, MRPS30, ABHD2, C5orf15, STAG1, ANXA7, WDR25, WARS1,
DPY19L4, SNX17, RAPGEF1, GXYLT1, EIF2B4, DDHD2, CLEC16A, TMEM14B, STX6, FNIP1, CCDC107, MYO10, ZNF438, RUVBL1, RAB30, ITFG2, IGF1R, HEMK1, COMMD2, ANP32E, SYNCRIP, RFXANK, PRKAG1, NOTCH2, FBXW5,
C8G, BORCS8, THUMPD3, RRP15, GFM1, GAPVD1, STOM, OSER1, EEFSEC, TMEM268, CXorf38, CD55, TMED7-TICAM2, TMED7, RNF225, NUP188, DOLK, CHD1, C1orf115, ADGRE2, SPRY2, HEXIM1, CAPN5, PRCC, CDIP1,
SYNRG, SIVA1, MORF4L1, ANKS6, SPIN1, MORC3, MIA3, DRAM1, AGK, PDE4A, CDH24, B4GALT2, H2BC14, H2AC14, DYNLT3, VPS9D1, RPL38, DHX36, CNBP, CLYBL, BLOC1S1, ANKRD33B, TPBGL, NR2F2, MRPS15,
YJU2, WDR90, POLR1B, HENMT1, C7orf25, COPS7A, PRPF3, PARVA, MIDEAS, MGAT1, CHAMP1, ACOT7, NDUFS6, JMJD7-PLA2G4B, JMJD7, IPO13, FPGS, DNAJA3, USP30, PRPF6, TTC17, SMYD2, KLF11, CNNM4, CCDC88A,
SUPV3L1, TPRA1, SLC33A1, NOMO3, NOMO2, MCM2, HMGCS1, HGSNAT, DENND4B, TMEM9B, NAPRT, MATR3, PWP2, MEMO1, MAPKAP1, LOC102724159, DNTTIP2, VTI1B, MTSS2, MAD2L2, LMNA, ASPSCR1, AP2M1, USP25, NCOA4,
KLHL20, DCP1A, ALKBH3, AHCY, RRP8, PDCD6IP, MIGA2, ILK, ZNF383, SPTAN1, MAML1, XPNPEP3, ST13, RPL12, NUP85, MED10, LRSAM1, LIX1L, INTS9, HMBOX1, CCAR1, ZNF774, MSL2, MRPS7, LIMS1,
GGA3, MRPS28, EXOC3, SIRT4, NOC4L, DNAJC14, DDX51, ZFR, TACO1, SRSF4, SIKE1, NCOA6, KLHL26, SLC9D1, DCUN1D2, ACBD6, SLC2A8, RHOBTB2, PTGES2, MTIF2, DPP8, COQ8B, ZNF410, VAV2, TUT1,
RBM4B, ZSCAN9, TARBP2, SELENOS, CAPZB, ZNF790, ZNF180, TFAP4, SDC4, MRPL55, MAPKAPK5, LRRC59, COMMD4, POLD2, POGZ, PIGU, OVCA2, MTF1, ZNG1E, ZNG1C, ZBTB34, USP15, TLCD2, SMARCAL1, PYCR3,
BRPF1, TPD52, GLI4, CCDC14, SP1, SETD5, SEH1L, PPP6R3, ISY1-RAB43, ISY1, VDAC3, RPGR, ZZZ3, ZSCAN20, ZNF674, SLC25A16, GDF5, CZIB, COA6, CEP250, B3GNT2, PRXL2C, POLR2C, LRRC24, H2AC21,
H2AC20, COPS3, VPS37C, TUBGCP3, SNRNP200, TTC23, PDCD2L, LRRC28, UGGT1, SRSF11, PDZD2, MAPK1IP1L, GTF2B, ABRAXAS1, TGIF2-RAB5IF, TGIF2, TAS1R1, PFDN4, NOL9, HBP1, EHMT1, AAR2, ZNF511, TUBGCP2, SMN2,
SMN1, FZD1, ARL6IP1, APH1A, UCK1, RAD52, NUDCD3, MTMR9, LEPROT, LEPR, KDM5C, DBI, C2orf76, ZNF510, VPS26A, RXRA, RABIF, RAB4A, PRKACA, NUP155, MBD4, IFT122, ATAT1, ZNF200, TRAP1
